Organism: Homo sapiens
Source: Enrichr library Elsevier Pathway Collection
Set type: genes taking part in a curated pathway
Resource: http://www.transgene.ru/disease-pathways/

Genes (28):
MAP2K1 EZH2 FOXC1 ELK1 AR AKT1 CCNB1 TXNIP RELA CCNE1 CDK2 BRCA1 RUNX3 CDK1 RB1 STAT3 E2F1 CDKN1A PRDM1 RAF1 RAD51 CTNNB1 CDC25C MAPK1 CDKN1C
CDH1 IRF4 HIF1A

Gene list: EZH2 Methyltransferase Role in Cancer
